Organism: Rattus norvegicus
Source: Gene Ontology annotations
Aspect: molecular function
Evidence codes: ISO sequence orthology

Genes annotated directly: enables, ISO (4):
Cbx1 Cbx5 Cbx3 L3mbtl1

GO term: histone H1K26me2 reader activity
A histone reader that recognizes a histone H1 dimethylated at lysine 26.
Identifier: GO:0160268
Parent terms: is a histone H1 reader activity
